# CDC42EP2

Organism: Homo sapiens
Source: miEAA, NPInter mature

microRNAs (28):
- hsa-miR-92b-3p
- hsa-miR-16-1-3p
- hsa-miR-363-3p
- hsa-miR-32-3p
- hsa-miR-1226-3p
- hsa-miR-137-3p
- hsa-miR-3202
- hsa-miR-15a-3p
- hsa-miR-4307
- hsa-miR-4271
- hsa-miR-940
- hsa-miR-612
- hsa-miR-424-3p
- hsa-miR-873-5p
- hsa-miR-2110
- hsa-miR-92a-1-5p
- hsa-miR-103a-2-5p
- hsa-miR-6838-5p
- hsa-miR-497-3p
- hsa-miR-491-3p
- hsa-miR-1197
- hsa-miR-25-3p
- hsa-miR-195-3p
- hsa-miR-1286
- hsa-miR-107
- hsa-miR-1827
- hsa-miR-15b-3p
- hsa-miR-367-3p
